Organism: Rattus norvegicus
Source: miEAA, GO Annotations indirect mature

microRNAs (3):
rno-miR-181a-5p, rno-miR-218a-5p, rno-miR-29a-3p

microRNA set: negative regulation of endoplasmic reticulum calcium ion concentration (GO:0032471)
